Pathway: BIOCARTA_FCER1_PATHWAY
Species: Homo sapiens
Database: MSigDB C2, Enrichment Map gene sets

Genes (31):
BTK CALM1 FCER1A FCER1G FOS GRB2 HRAS JUN LYN MAP2K1 MAP2K4 MAP3K1 MAPK1 MAPK3 MAPK8 MS4A2 NFATC1 NFATC2 NFATC3 NFATC4 PIK3CA PIK3R1 PLCG1 PPP3CA PPP3CC
PRKCB RAF1 SHC1 SOS1 SYK VAV1
